# Autoimmune demyelinating disease

Organism: Homo sapiens
Source: DisGeNET, all sources
Class: Disease or Syndrome

Score below 0.1, mostly text-mined (6):
- AQP4 (aquaporin 4)
- HLA-DQA1 (major histocompatibility complex, class II, DQ alpha 1)
- HLA-DRB1 (major histocompatibility complex, class II, DR beta 1)
- MOG (myelin oligodendrocyte glycoprotein)
- MTR (5-methyltetrahydrofolate-homocysteine methyltransferase)
- SPP1 (secreted phosphoprotein 1)

UMLS: C3888521
